Transcription factor: ZNF24 (zinc finger protein 24)
Species: Homo sapiens
Database: ChEA3 tissue library, colon
Content: genes co-expressed with the factor in samples of this tissue

Co-expressed genes (300):
UHMK1, RBAK, TOP2B, PDS5A, BCLAF1, ATMIN, ATAD1, ARPP19, MED13, PPP4R2, CRKL, TRIP12, AGGF1, RBM27, ZC3H11A, MAP3K7, GABPA, RANBP2, DHX9, SMAD4, FAM20B, RYK, MATR3, CDC40, ICE1,
AHCTF1, EIF4B, POLR2B, UBA6, SRSF1, EXOC5, NSD1, NUP50, ZBTB41, TOPORS, RPRD1A, CUL3, TOMM70, PTPN11, CPNE3, TOPBP1, ZNF770, SLC18B1, TASOR2, PAPOLA, ZNF12, ZBTB6, UBE3A, FAM199X, DCLRE1A,
EPC2, TGS1, NARS1, ESYT2, MAP3K4, MAPK1, MARCHF7, ZSCAN29, RC3H2, TASOR, TMED8, ZNF146, SELENOI, CDV3, USP1, CAPRIN1, RAB3GAP2, MOB1A, THAP12, DCTN4, RBM12, SOCS7, ZFP91, TSPYL1, KDM3B,
PRKAR1A, TNPO1, DESI2, INO80, SMARCAD1, WAC, EXOC8, CLTC, TMPO, OTUD4, POGK, CAND1, KLHDC10, MTPN, TCF20, COPB1, GTF3C3, ECPAS, MIS12, NUP205, CCDC117, GPR180, TPP2, BLTP2, TLK2,
WDR82, MIB1, DNM1L, PPP1CC, RPL7, XRCC5, BPNT2, YY1, DYRK1A, ZZZ3, AGO1, RFC1, LMAN1, TRIM33, NIPA1, G3BP2, SGPL1, CNBP, LRRC58, EIF3A, SBNO1, SENP6, ZMYM1, ABCB10, SET,
HECTD1, LRPPRC, ZFP62, TRIM37, ADNP2, TMX2P1, CLPX, POLR2M, CANX, ZNF664, STT3B, RLIM, MOB1B, NBAS, ZNF644, SCYL2, CSDE1, SMU1, YME1L1, SOCS6, NUP133, GDI2, USP7, MAP2K4, XPO1,
VPS41, RAD50, AGFG1, MORC3, NUCKS1, SETX, FBXO45, RAP2A, HMGN4, ATE1, ANAPC1, OPA1, ZMYM4, PDIK1L, PDZD8, UBFD1, CNOT6, NAB1, DHX40, SMG8, MIEF1, TMEM181, TPR, PRP4K, UBE3C,
PAFAH1B1, CCDC43, BAZ1B, ADO, IARS1, RPL6, USP12, DYNC1H1, MTMR12, MAN2A1, ANKIB1, SMC3, SLC39A6, SP1, FBXO28, SMARCC1, SLTM, TWF1, NAA15, GSPT1, GTF3C4, TMX3, OTUD3, MIOS, KIF21A,
USP24, AASDH, ZNF367, RSBN1, ZNF443, KNL1, NUP153, PURB, MAP3K2, ALKBH5, TTC3, ZKSCAN4, WAPL, TMEM64, DDX21, SUCO, SMC5, ARHGEF12, ARHGAP5, SLC38A1, BRD7, BRAF, ATP13A3, STAG1, THUMPD3,
HDLBP, CUL4A, APPL1, RPL15, MALT1, CNOT1, ELP2, ZNF623, NEDD1, ZBTB39, CCSAP, CHD8, CDYL, PPP2CA, MTMR4, ZBTB14, CENPF, RRN3, CEP192, HNRNPU, ATP5F1A, UFL1, DIS3, RP11-598P20.3, TNPO3,
ABHD17B, FANCM, CTCF, ADAR, GNPDA2, LATS1, TBL1XR1, ARK2N, SPAST, CPD, MLH3, UBR1, EIF5, TRIP11, CHD4, MASTL, ATP2C1, SIKE1, CFAP97, CHD1, VPS54, SNRNP48, IARS2, RIF1, MTREX,
CDK12, ELP1, ZBTB5, DNAJA2, CSNK1A1, FAM149B1, HNRNPF, VHL, HAUS6, IMPACT, ATXN7L3B, ZNF184, ZNF670, MTHFD2, OSBPL8, IPO5, USP32, STARD7, DNA2, DPY19L1, TAF5, GAS2L3, DDI2, DNAJC3, RPL12
